# serotonin-gated cation-selective signaling pathway

Organism: Homo sapiens
Source: Gene Ontology annotations
Aspect: biological process
Evidence codes: IBA biological aspect of ancestor; IDA direct assay; IEA electronic annotation

The series of molecular signals initiated by serotonin binding to a seratonin receptor on the surface of the target cell, followed by the movement of ions through a channel in the receptor complex. Ends with regulation of a downstream cellular process, e.g. transcription.

Genes annotated directly (5):
- HTR3C (5-hydroxytryptamine receptor 3C): involved in, IDA PMID:17392525; IBA; IEA
- HTR3B (5-hydroxytryptamine receptor 3B): involved in, IDA PMID:9950429; IEA
- HTR3D (5-hydroxytryptamine receptor 3D): involved in, IDA PMID:17392525; IBA; IEA
- HTR3E (5-hydroxytryptamine receptor 3E): involved in, IDA PMID:17392525; IBA; IEA
- HTR3A (5-hydroxytryptamine receptor 3A): involved in, IDA PMID:10521471; IEA

Identifier: GO:0140227
Synonyms: 5-HT-gated cation-selective signaling pathway; 5-HT-gated cation-selective signalling pathway; 5-hydroxytryptamine-gated cation-selective signaling pathway; 5-hydroxytryptamine-gated cation-selective signalling pathway; serotonin-gated cation-selective signalling pathway
Parent terms: is a serotonin receptor signaling pathway; is a ligand-gated ion channel signaling pathway
